Transcription factor: NCOR2 (nuclear receptor corepressor 2) (part 3 of 3)
Species: Homo sapiens
Database: TFLink, small- and large-scale evidence

Targets, continued:
RABGAP1, RABGAP1L, RABGEF1, RABGGTA, RABIF, RAC1, RAC2, RACGAP1, RACK1, RAD1, RAD18, RAD21, RAD23A, RAD23B, RAD51, RAD51AP1, RAD51AP2, RAD51B, RAD51C, RAD51D, RAD52, RAD54B, RAD54L, RAD9A, RAD9B,
RAET1E, RAET1L, RAF1, RAG1, RAG2, RAI14, RALA, RALBP1, RALGAPA1, RALGDS, RAMP1, RAN, RANBP1, RANBP10, RANBP17, RANBP2, RANBP3, RANBP3L, RANBP9, RANGAP1, RANGRF, RAP1A, RAP1GAP2, RAP1GDS1, RAP2A,
RAP2B, RAPGEF1, RAPGEF3, RAPGEF5, RAPGEF6, RAPGEFL1, RAPH1, RARA, RARB, RARS2, RASA1, RASA3, RASD1, RASD2, RASGEF1B, RASGEF1C, RASGRF1, RASGRP2, RASGRP3, RASGRP4, RASL11A, RASSF1, RASSF4, RASSF7, RAVER1,
RAVER2, RB1, RB1CC1, RBAK, RBAK-RBAKDN, RBBP4, RBBP5, RBBP8, RBBP8NL, RBCK1, RBFA, RBFOX1, RBFOX2, RBIS, RBKS, RBL1, RBL2, RBM10, RBM12B, RBM14, RBM15, RBM15B, RBM17, RBM23, RBM25,
RBM26, RBM28, RBM38, RBM39, RBM4, RBM45, RBM47, RBM48, RBM6, RBM7, RBMS3, RBMX, RBMX2, RBMXL1, RBP2, RBP3, RBPJ, RBSN, RC3H2, RCAN3, RCBTB1, RCBTB2, RCC1, RCC2, RCCD1,
RCE1, RCHY1, RCL1, RCN1, RCN2, RCOR1, RCOR3, RCSD1, RDH11, RDH5, RDM1, RECQL4, REEP4, REEP6, REL, RELA, RELCH, REPIN1, REPS1, RERE, RESF1, REST, RETNLB, RETREG1, RETREG2,
RETSAT, REV3L, REXO1, REXO2, REXO4, REXO5, RFC1, RFC2, RFC3, RFC4, RFC5, RFESD, RFFL, RFK, RFLNA, RFNG, RFPL2, RFT1, RFTN1, RFX1, RFX2, RFX3, RFX4, RFX7, RGL1,
RGL2, RGP1, RGS1, RGS10, RGS12, RGS14, RGS16, RGS17, RGS19, RGS2, RGS20, RGS3, RGS5, RGS8, RGS9, RGS9BP, RHBDD1, RHBDD2, RHBDD3, RHBDF2, RHBDL1, RHBG, RHCE, RHEB, RHEBL1,
RHEX, RHNO1, RHOA, RHOB, RHOBTB2, RHOBTB3, RHOC, RHOD, RHOF, RHOG, RHOH, RHOT1, RHOT2, RHPN2, RIBC1, RIC1, RIC8A, RIC8B, RICTOR, RIDA, RIF1, RILP, RILPL2, RIMOC1, RIMS1,
RIMS2, RIN1, RIN2, RINT1, RIOK1, RIOK2, RIOK3, RIPK1, RIPK2, RIPK3, RIPK4, RIPOR1, RIPOR2, RIT1, RLIM, RMDN1, RMI1, RMI2, RMND1, RNASE1, RNASE4, RNASEH2B, RNASEK, RNASEK-C17orf49, RNASET2,
RND1, RND3, RNF103, RNF11, RNF111, RNF113A, RNF114, RNF115, RNF121, RNF123, RNF125, RNF126, RNF13, RNF130, RNF135, RNF138, RNF144A, RNF145, RNF149, RNF168, RNF185, RNF187, RNF19A, RNF19B, RNF20,
RNF207, RNF208, RNF212, RNF213, RNF215, RNF217, RNF220, RNF223, RNF24, RNF25, RNF26, RNF31, RNF32, RNF34, RNF38, RNF39, RNF4, RNF40, RNF43, RNF5, RNF8, RNFT1, RNFT2, RNGTT, RNPC3,
RNPS1, RO60, ROBO1, ROBO2, ROCK2, ROGDI, ROMO1, RORC, RPA1, RPAIN, RPAP1, RPAP3, RPF1, RPF2, RPGRIP1, RPGRIP1L, RPH3AL, RPIA, RPL10, RPL10A, RPL11, RPL12, RPL15, RPL18, RPL21,
RPL24, RPL26, RPL26L1, RPL27, RPL27A, RPL29, RPL3, RPL30, RPL31, RPL32, RPL34, RPL35, RPL35A, RPL36, RPL36AL, RPL37, RPL38, RPL39, RPL4, RPL41, RPL5, RPL6, RPL7A, RPL7L1, RPP25,
RPP25L, RPP38, RPP40, RPRD1A, RPRD1B, RPRD2, RPS12, RPS13, RPS14, RPS16, RPS17, RPS2, RPS20, RPS21, RPS23, RPS24, RPS25, RPS26, RPS27, RPS27A, RPS27L, RPS29, RPS3, RPS3A, RPS5,
RPS6, RPS6KA1, RPS6KA2, RPS6KA3, RPS6KA5, RPS6KB1, RPS6KC1, RPS7, RPS9, RPSA, RPTOR, RPUSD1, RPUSD2, RPUSD3, RRAGA, RRAS, RRM1, RRM2, RRM2B, RRP1, RRP12, RRP15, RRP1B, RRP8, RRP9,
RRS1, RSAD2, RSBN1, RSBN1L, RSF1, RSPH1, RSPH14, RSPH3, RSPH6A, RSRC1, RSRC2, RSRP1, RTCA, RTCB, RTEL1-TNFRSF6B, RTL10, RTL8A, RTN2, RTN4, RTN4R, RTTN, RUBCN, RUBCNL, RUFY1, RUFY3,
RUNX1, RUNX1T1, RUNX2, RUNX3, RUSF1, RWDD1, RWDD2A, RWDD3, RWDD4, RXFP2, RXRB, RYK, RYR2, S100A1, S100A10, S100A11, S100A13, S100A2, S100A4, S100A6, S100B, S100PBP, S100Z, S1PR1, S1PR2,
SACK1E, SACK1F, SACK1G, SACM1L, SAE1, SAFB, SAFB2, SALL2, SAMD10, SAMD11, SAMD13, SAMD4A, SAMD4B, SAMD8, SAMM50, SAMTOR, SANBR, SAP130, SAP18, SAP30L, SAR1A, SAR1B, SARAF, SARDH, SARS1,
SARS2, SART1, SASS6, SAT1, SATB1, SATB2, SAXO1, SAXO5, SAYSD1, SBF1, SBNO1, SBNO2, SCAF1, SCAF11, SCAF4, SCAF8, SCAI, SCAMP1, SCAMP2, SCAMP4, SCAMP5, SCAND3, SCAP, SCAPER, SCARB2,
SCARF2, SCD, SCFD1, SCGB2B2, SCHIP1, SCLT1, SCLY, SCMH1, SCNM1, SCNN1A, SCO1, SCOC, SCP2, SCRIB, SCRN1, SCRN2, SCUBE2, SCX, SDAD1, SDC1, SDC2, SDCBP, SDCBP2, SDCCAG8, SDE2,
SDHA, SDHAF1, SDHAF3, SDHAF4, SDHD, SDK1, SDR16C5, SDR39U1, SEC11A, SEC13, SEC14L1, SEC14L2, SEC16B, SEC22C, SEC23A, SEC24A, SEC24B, SEC24C, SEC31A, SEC31B, SEC61A1, SEC61B, SEC62, SEC63, SECISBP2,
SECISBP2L, SECTM1, SEL1L2, SEL1L3, SELENBP1, SELENOH, SELENOP, SELENOS, SELENOW, SELP, SELPLG, SEM1, SEMA3B, SEMA3C, SEMA3F, SEMA4A, SEMA4B, SEMA4C, SEMA4D, SEMA6A, SEMA6C, SEMA7A, SENP1, SENP5, SENP8,
SEPHS1, SEPSECS, SEPTIN1, SEPTIN10, SEPTIN11, SEPTIN12, SEPTIN2, SEPTIN7, SEPTIN8, SEPTIN9, SERAC1, SERF2, SERGEF, SERINC1, SERP1, SERPINA1, SERPINB1, SERPINB8, SERPINE1, SERPINI1, SERPINI2, SERTAD2, SERTAD3, SESN1, SET,
SETBP1, SETD1A, SETD1B, SETD4, SETD5, SETD6, SETD7, SETD9, SETDB1, SETDB2, SETX, SEZ6L2, SF1, SF3A2, SF3B2, SF3B3, SF3B4, SF3B5, SF3B6, SFI1, SFN, SFPQ, SFR1, SFSWAP, SFT2D1,
SFT2D3, SFXN1, SFXN2, SFXN3, SFXN4, SFXN5, SGK2, SGK3, SGMS1, SGMS2, SGO1, SGPP2, SGSM2, SGTA, SH2B1, SH2B2, SH2B3, SH2D3A, SH2D4A, SH2D4B, SH2D5, SH2D6, SH3BGR, SH3BGRL, SH3BGRL2,
SH3BGRL3, SH3BP1, SH3BP2, SH3BP4, SH3D19, SH3GL1, SH3GLB1, SH3KBP1, SH3RF1, SH3RF2, SH3RF3, SH3TC1, SH3TC2, SH3YL1, SHARPIN, SHC1, SHC2, SHC3, SHD, SHF, SHFL, SHH, SHISA5, SHISAL2A, SHLD2,
SHLD3, SHOC2, SHOX2, SHPRH, SHQ1, SHROOM1, SHROOM3, SIAE, SIAH1, SIAH2, SIDT2, SIGIRR, SIGLEC1, SIGLEC15, SIGMAR1, SIKE1, SIL1, SINHCAF, SIPA1L1, SIPA1L2, SIPA1L3, SIRAL2, SIRPB2, SIRPG, SIRT1,
SIRT3, SIRT4, SIRT5, SIRT6, SIRT7, SIVA1, SIX5, SKA1, SKA2, SKA3, SKI, SKIDA1, SKIL, SKP1, SLA, SLAIN1, SLAIN2, SLBP, SLC10A2, SLC10A3, SLC10A7, SLC11A1, SLC11A2, SLC12A1, SLC12A2,
SLC12A4, SLC12A6, SLC12A8, SLC12A9, SLC14A1, SLC15A2, SLC15A4, SLC16A13, SLC16A3, SLC16A5, SLC16A6, SLC16A7, SLC16A8, SLC17A4, SLC18B1, SLC19A1, SLC19A2, SLC1A3, SLC1A4, SLC1A5, SLC20A1, SLC20A2, SLC22A11, SLC22A23, SLC22A5,
SLC23A1, SLC24A1, SLC25A1, SLC25A10, SLC25A12, SLC25A13, SLC25A15, SLC25A19, SLC25A23, SLC25A25, SLC25A27, SLC25A32, SLC25A35, SLC25A36, SLC25A37, SLC25A38, SLC25A39, SLC25A4, SLC25A40, SLC25A42, SLC25A45, SLC25A46, SLC25A5, SLC25A51, SLC25A53,
SLC25A6, SLC26A11, SLC26A3, SLC26A4, SLC27A1, SLC27A2, SLC27A4, SLC29A1, SLC29A3, SLC2A1, SLC2A11, SLC2A13, SLC2A2, SLC2A4RG, SLC2A5, SLC2A9, SLC30A1, SLC30A10, SLC31A1, SLC31A2, SLC33A1, SLC33A2, SLC35A1, SLC35A5, SLC35B1,
SLC35B2, SLC35C1, SLC35D2, SLC35D3, SLC35E2B, SLC35E3, SLC35F1, SLC35F2, SLC35F5, SLC35F6, SLC35H1, SLC36A4, SLC37A2, SLC37A3, SLC38A1, SLC38A10, SLC38A11, SLC38A12, SLC38A2, SLC38A3, SLC38A6, SLC39A10, SLC39A11, SLC39A13, SLC39A4,
SLC39A6, SLC39A7, SLC39A8, SLC3A2, SLC41A1, SLC41A2, SLC41A3, SLC43A2, SLC43A3, SLC44A1, SLC44A2, SLC44A3, SLC44A4, SLC45A3, SLC45A4, SLC48A1, SLC4A2, SLC4A8, SLC50A1, SLC52A2, SLC52A3, SLC5A1, SLC5A2, SLC60A1, SLC60A2,
SLC61A1, SLC66A1, SLC66A3, SLC67A1-AS, SLC67A2, SLC68A1, SLC6A16, SLC6A19, SLC6A6, SLC6A7, SLC6A9, SLC71A1, SLC75A1, SLC7A1, SLC7A11, SLC7A13, SLC7A5, SLC7A6, SLC7A7, SLC7A9, SLC9A1, SLC9A5, SLC9A8, SLC9B1, SLC9D1,
SLCO2B1, SLCO3A1, SLCO4A1, SLF1, SLF2, SLIRP, SLIT3, SLK, SLMAP, SLTM, SLX4, SLX4IP, SLX9, SMAD1, SMAD3, SMAD4, SMAD5, SMAD6, SMAD7, SMAGP, SMAP2, SMARCA2, SMARCA4, SMARCAD1, SMARCC1,
SMARCC2, SMARCD1, SMARCD2, SMARCD3, SMARCE1, SMC1A, SMC2, SMC3, SMC4, SMC5, SMC6, SMCO4, SMG1, SMG6, SMG7, SMG9, SMIM14, SMIM15, SMIM18, SMIM19, SMIM22, SMIM26, SMIM29, SMIM30, SMIM31,
SMIM36, SMIM5, SMIM7, SMIM8, SMPD2, SMPD3, SMPD4, SMR3A, SMTN, SMU1, SMYD4, SMYD5, SNAI1, SNAI2, SNAI3, SNAP23, SNAP29, SNAP47, SNAP91, SNAPC2, SNAPC3, SNAPC5, SNF8, SNIP1, SNORC,
SNRNP200, SNRNP25, SNRNP27, SNRNP35, SNRNP70, SNRPC, SNRPD1, SNRPD2, SNRPD3, SNRPE, SNRPF, SNRPG, SNTB1, SNTB2, SNU13, SNX12, SNX15, SNX16, SNX17, SNX2, SNX22, SNX25, SNX3, SNX33, SNX5,
SNX6, SNX7, SNX8, SOCS1, SOCS2, SOCS5, SOD2, SORBS2, SORBS3, SORD, SORL1, SORT1, SOS1, SOS2, SOWAHA, SOWAHB, SOWAHC, SOX10, SOX12, SOX13, SOX2, SOX7, SOX9, SP100, SP110,
SP140, SP140L, SP2, SP3, SP4, SP5, SP9, SPA17, SPACA6, SPACA9, SPAG4, SPAG6, SPAG7, SPAG8, SPAG9, SPARCL1, SPART, SPATA20, SPATA2L, SPATA31J1, SPATA7, SPATA9, SPATS2, SPATS2L, SPC24,
SPCS1, SPCS2, SPDEF, SPDL1, SPDYC, SPECC1, SPEN, SPESP1, SPG21, SPG7, SPHK1, SPHK2, SPIB, SPIDR, SPIN1, SPIN2B, SPIN4, SPINK5, SPINT1, SPIRE1, SPIRE2, SPMIP4, SPMIP7, SPNS1, SPNS2,
SPOCK1, SPOP, SPPL2A, SPPL2B, SPPL3, SPRED1, SPRED2, SPRED3, SPRING, SPRTN, SPRY1, SPRY2, SPRY4, SPRYD3, SPRYD7, SPSB1, SPSB2, SPSB3, SPTAN1, SPTBN1, SPTLC3, SPTSSB, SPTY2D1, SQLE, SQSTM1,
SRA1, SRBD1, SRC, SRCIN1, SRD5A1, SRD5A3, SREBF1, SREK1, SRFBP1, SRGAP3, SRI, SRM, SRP54, SRP72, SRPK1, SRPRB, SRR, SRRM1, SRRM2, SRRM5, SRRT, SRSF1, SRSF10, SRSF11, SRSF2,
SRSF3, SRSF4, SRSF5, SRSF6, SRSF7, SRSF9, SS18, SS18L1, SSBP1, SSBP2, SSBP3, SSC5D, SSH2, SSNA1, SSR1, SSR4, SSRP1, SSTR5, SSU72, ST18, ST3GAL1, ST3GAL4, ST3GAL6, ST6GAL1, ST6GALNAC2,
ST6GALNAC4, ST6GALNAC6, ST7, ST7L, ST8SIA1, ST8SIA4, STAB2, STAG1, STAG3, STAM2, STAMBP, STAMBPL1, STAP1, STARD10, STARD13, STARD3, STARD4, STARD7, STAT1, STAT2, STAT3, STAT5A, STAT5B, STAU1, STIL,
STIM1, STIM2, STIP1, STK10, STK17A, STK17B, STK25, STK32A, STK32C, STK36, STK38L, STK4, STK40, STMN2, STMN3, STMND1, STMP1, STN1, STOML2, STON2, STRA6, STRADA, STRIP1, STRN, STRN3,
STT3B, STUM, STX10, STX18, STX1B, STX3, STX4, STX7, STX8, STXBP1, STXBP2, STXBP3, STXBP5, STXBP6, STYX, STYXL1, SUB1, SUCLA2, SUCLG2, SUCO, SUDS3, SUGCT, SUGP2, SUGT1, SULF1,
SULF2, SULT1A1, SULT1A2, SULT1C2, SULT2B1, SULT6B1, SUMF2, SUMO3, SUN2, SUN3, SUPT16H, SUPT20H, SUPT3H, SUPT4H1, SUPT5H, SUPV3L1, SURF2, SUSD1, SUSD4, SUSD6, SUV39H2, SUZ12, SVBP, SVIL, SVIP,
SWAP70, SWI5, SYAP1, SYCE1L, SYCE2, SYF2, SYK, SYMPK, SYN3, SYNCRIP, SYNE1, SYNE2, SYNE4, SYNGR3, SYNGR4, SYNRG, SYPL1, SYS1, SYS1-DBNDD2, SYT1, SYT16, SYT17, SYT5, SYT7, SYT8,
SYTL1, SYTL5, SYVN1, SZRD1, SZT2, TAB2, TACC1, TACC2, TACC3, TACR2, TADA1, TADA2B, TADA3, TAF10, TAF11, TAF12, TAF13, TAF15, TAF1A, TAF1B, TAF1C, TAF1D, TAF2, TAF4B, TAF5L,
TAF8, TAFA2, TAGLN2, TAL1, TAL2, TALDO1, TAMM41, TANC1, TANK, TAOK3, TAP1, TAP2, TAPBP, TAPBPL, TAPT1, TARS1, TARS2, TAS1R1, TAS2R14, TAS2R39, TASL, TASP1, TATDN1, TATDN2, TATDN3,
TAX1BP3, TBC1D1, TBC1D10A, TBC1D10C, TBC1D12, TBC1D13, TBC1D14, TBC1D16, TBC1D17, TBC1D19, TBC1D2, TBC1D20, TBC1D22A, TBC1D25, TBC1D31, TBC1D32, TBC1D5, TBC1D7, TBC1D8, TBC1D8B, TBCA, TBCB, TBCC, TBCD, TBCE,
TBK1, TBL1X, TBL1XR1, TBP, TBPL1, TBX20, TBX3, TBX6, TC2N, TCAIM, TCEA1, TCEA3, TCEANC, TCEANC2, TCF12, TCF25, TCF3, TCF4, TCF7, TCF7L2, TCFL5, TCHP, TCIRG1, TCL1B, TCP1,
TCP11L2, TCTA, TCTN1, TDO2, TDRD15, TDRD3, TDRD7, TDRD9, TEAD1, TEAD2, TEAD3, TEC, TECPR1, TECPR2, TEDC1, TEDC2, TEF, TEFM, TEKT2, TENT2, TEP1, TEPSIN, TERF1, TERF2, TERF2IP,
TES, TESK1, TESMIN, TET3, TEX10, TEX14, TEX22, TEX261, TEX30, TEX38, TEX47, TEX48, TEX9, TFAM, TFAP2A, TFAP4, TFB1M, TFB2M, TFDP1, TFDP2, TFEB, TFF1, TFF3, TFG, TFR2,
TG, TGDS, TGFB2, TGFBR2, TGFBR3, TGFBR3L, TGIF2-RAB5IF, TGM1, TGM6, TGS1, TH, THADA, THAP1, THAP10, THAP12, THAP2, THAP5, THAP6, THAP7, THBS1, THBS3, THBS4, THEM4, THEM6, THNSL1,
THOC2, THOC6, THOP1, THRA, THRAP3, THRB, THSD8, THUMPD2, THYN1, TIA1, TICAM1, TICAM2, TICRR, TIFA, TIGAR, TIGD2, TIGD4, TIGD5, TIMM10, TIMM13, TIMM17B, TIMM21, TIMM22, TIMM29, TIMM8A,
TIMM8B, TIMM9, TIMMDC1, TIMP4, TINAGL1, TINCR, TINF2, TIPARP, TIPE1, TIPE2, TIRAP, TJAP1, TJP1, TJP2, TJP3, TK1, TK2, TKFC, TKT, TLCD1, TLCD3A, TLCD3B, TLCD4, TLCD4-RWDD3, TLDC2,
TLE1, TLE3, TLE4, TLE5, TLE6, TLN1, TLNRD1, TLR1, TLR10, TLR4, TLR5, TLR6, TM2D2, TM2D3, TM4SF4, TM7SF2, TM7SF3, TM9SF1, TM9SF2, TM9SF3, TM9SF4, TMA16, TMA7, TMBIM1, TMBIM4,
TMC1, TMC6, TMC7, TMC8, TMCC1, TMCC2, TMCO1, TMCO4, TMCO6, TMED10, TMED2, TMED4, TMED5, TMED7, TMED9, TMEFF2, TMEM101, TMEM105, TMEM106B, TMEM106C, TMEM107, TMEM115, TMEM116, TMEM117, TMEM119,
TMEM120A, TMEM120B, TMEM123, TMEM126A, TMEM126B, TMEM127, TMEM128, TMEM129, TMEM130, TMEM131L, TMEM132A, TMEM134, TMEM135, TMEM138, TMEM141, TMEM143, TMEM144, TMEM147, TMEM14A, TMEM14C, TMEM150A, TMEM150B, TMEM156, TMEM167B, TMEM168,
TMEM169, TMEM170A, TMEM175, TMEM177, TMEM179B, TMEM18, TMEM182, TMEM183A, TMEM184A, TMEM184C, TMEM185B, TMEM186, TMEM192, TMEM196, TMEM201, TMEM208, TMEM213, TMEM217, TMEM222, TMEM229A, TMEM229B, TMEM230, TMEM232, TMEM234, TMEM237,
TMEM238, TMEM238L, TMEM242, TMEM243, TMEM245, TMEM247, TMEM248, TMEM250, TMEM259, TMEM260, TMEM267, TMEM33, TMEM35B, TMEM37, TMEM38A, TMEM38B, TMEM39A, TMEM41A, TMEM41B, TMEM43, TMEM45B, TMEM52B, TMEM54, TMEM59, TMEM60,
TMEM61, TMEM62, TMEM63A, TMEM63B, TMEM63C, TMEM65, TMEM68, TMEM69, TMEM70, TMEM72, TMEM74B, TMEM79, TMEM80, TMEM86A, TMEM87A, TMEM87B, TMEM97, TMEM9B, TMIE, TMOD2, TMPO, TMPPE, TMPRSS11B, TMPRSS11E, TMPRSS3,
TMPRSS4, TMSB10, TMSB4X, TMT1A, TMTC1, TMTC3, TMX1, TMX2, TMX3, TMX4, TNFAIP1, TNFAIP3, TNFAIP8, TNFRSF10A, TNFRSF10B, TNFRSF10D, TNFRSF11A, TNFRSF14, TNFRSF17, TNFRSF21, TNFRSF6B, TNFRSF9, TNFSF12, TNFSF13, TNFSF13B,
TNFSF15, TNFSF4, TNFSF8, TNFSF9, TNIK, TNIP1, TNIP2, TNK1, TNK2, TNKS, TNKS2, TNNI1, TNNI3K, TNNT3, TNPO1, TNPO2, TNPO3, TNRC18, TNRC6A, TNRC6B, TNRC6C, TNS1, TNS2, TNS3, TNS4,
TOB1, TOB2, TOGARAM1, TOLLIP, TOMM20, TOMM20L, TOMM22, TOMM34, TOMM40, TOMM5, TOMM7, TONSL, TOP1, TOP2A, TOP2B, TOP3B, TOR1AIP1, TOR1AIP2, TOX, TP53BP1, TP53BP2, TP53I11, TP53I13, TP53I3, TP63,
TP73, TPBG, TPCN1, TPCN2, TPD52, TPD52L2, TPGS1, TPH2, TPI1, TPK1, TPM1, TPM2, TPM3, TPM4, TPMT, TPP1, TPP2, TPR, TPRA1, TPRG1, TPRKB, TPRN, TPT1, TPX2, TRA2A,
TRA2B, TRABD, TRABD2A, TRADD, TRAF1, TRAF2, TRAF4, TRAF6, TRAF7, TRAIP, TRAJ10, TRAJ20, TRAJ21, TRAJ22, TRAJ53, TRAJ56, TRAJ57, TRAJ9, TRAK1, TRAM1, TRAM1L1, TRAM2, TRAP1, TRAPPC1, TRAPPC11,
TRAPPC12, TRAPPC13, TRAPPC2, TRAPPC2B, TRAPPC4, TRAPPC8, TRAPPC9, TRAV12-2, TRAV14DV4, TRAV23DV6, TRAV40, TRBV29-1, TRBV7-2, TRDC, TRDJ1, TRDMT1, TREM2, TREML4, TRERF1, TREX1, TRIAP1, TRIB1, TRIB2, TRIB3, TRIM13,
TRIM14, TRIM15, TRIM17, TRIM2, TRIM22, TRIM23, TRIM25, TRIM27, TRIM28, TRIM29, TRIM3, TRIM33, TRIM35, TRIM36, TRIM38, TRIM4, TRIM40, TRIM41, TRIM42, TRIM45, TRIM46, TRIM47, TRIM50, TRIM52, TRIM58,
TRIM59, TRIM62, TRIM68, TRIM69, TRIM8, TRIO, TRIOBP, TRIP10, TRIP12, TRIP13, TRIP4, TRIP6, TRIQK, TRIR, TRMO, TRMT1, TRMT10A, TRMT10C, TRMT11, TRMT112, TRMT13, TRMT2A, TRMT44, TRMT6, TRMT61A,
TRMT61B, TRMU, TRNAU1AP, TRNP1, TROAP, TRPC3, TRPM2, TRPS1, TRUB2, TSACC, TSBP1, TSC1, TSC22D1, TSC22D4, TSEN15, TSEN2, TSEN54, TSFM, TSGA10, TSHZ1, TSLIG1, TSLIG2, TSLIG3A, TSLIG3B, TSLIG3C,
TSLP, TSN, TSNARE1, TSNAX, TSNAX-DISC1, TSNAXIP1, TSPAN10, TSPAN12, TSPAN13, TSPAN14, TSPAN15, TSPAN17, TSPAN18, TSPAN3, TSPAN31, TSPAN4, TSPAN8, TSPAN9, TSSC4, TSSK3, TSSK6, TST, TSTD1, TSTD2, TTBK2,
TTC1, TTC12, TTC13, TTC14, TTC3, TTC31, TTC39A, TTC39C, TTC5, TTC6, TTC7A, TTC7B, TTC9C, TTF1, TTF2, TTI1, TTI2, TTLL1, TTLL10, TTLL12, TTLL3, TTLL4, TTLL5, TTLL6, TTPAL,
TTYH2, TTYH3, TUBA1B, TUBA1C, TUBA4A, TUBA8, TUBAL3, TUBB, TUBB4B, TUBD1, TUBE1, TUBG2, TUBGCP3, TUBGCP4, TUFM, TUFT1, TULP2, TULP3, TULP4, TUSC2, TUT1, TUT4, TUT7, TVP23A, TWF1,
TWNK, TWSG1, TXK, TXLNB, TXN, TXNDC11, TXNDC12, TXNDC17, TXNDC5, TXNDC9, TXNIP, TXNL1, TXNL4A, TXNRD1, TYRO3, TYROBP, TYSND1, TYW1, TYW1B, TYW3, TYW5, TZMP1, U2AF2, U2SURP, UACA,
UAP1, UBA1, UBA3, UBA52, UBA6, UBA7, UBAC2, UBALD1, UBALD2, UBAP2, UBAP2L, UBB, UBC, UBE2A, UBE2C, UBE2D2, UBE2D3, UBE2D4, UBE2E1, UBE2F, UBE2F-SCLY, UBE2G1, UBE2G2, UBE2H, UBE2I,
UBE2J1, UBE2J2, UBE2K, UBE2L3, UBE2N, UBE2Q1, UBE2Q2, UBE2R2, UBE2S, UBE2T, UBE2V1, UBE2V2, UBE2Z, UBE3A, UBE3D, UBE4A, UBE4B, UBFD1, UBLCP1, UBN2, UBOX5, UBP1, UBQLN1, UBQLN4, UBR3,
UBR5, UBTD1, UBTF, UBXN1, UBXN10, UBXN11, UBXN2A, UBXN4, UBXN6, UCHL3, UCHL5, UCK1, UCKL1, UCP3, UEVLD, UFC1, UFSP1, UGDH, UGGT1, UGP2, UGT1A1, UGT1A6, UGT2B15, UGT2B17, UGT8,
UHRF1, UHRF2, UIMC1, ULBP3, ULK2, ULK3, ULK4, UMODL1, UNC119B, UNC13A, UNC13D, UNC45A, UNC50, UNC5B, UNC79, UNG, UPF1, UPF2, UPF3A, UPF3B, UPK3BL1, UPP1, UPP2, UQCC1, UQCC2,
UQCC3, UQCC6, UQCR11, UQCRC1, UQCRC2, URB2, URGCP, URI1, URM1, UROS, USB1, USE1, USF1, USF2, USHBP1, USO1, USP1, USP11, USP12, USP14, USP15, USP16, USP18, USP19, USP2,
USP20, USP21, USP22, USP24, USP25, USP3, USP30, USP31, USP32, USP34, USP35, USP36, USP37, USP39, USP42, USP43, USP45, USP48, USP49, USP5, USP53, USP54, USP6NL, USP7, USP8,
USP9X, USPL1, UST, UTP15, UTP18, UTP23, UTP3, UTP4, UTP6, UTRN, UTS2B, UVRAG, UVSSA, UXS1, VAC14, VAMP1, VAMP2, VAMP8, VARS1, VARS2, VASH2, VASP, VBP1, VCL, VCPIP1,
VDAC1, VDAC2, VDAC3, VDR, VEGFA, VEGFB, VEGFC, VEZF1, VGF, VGLL3, VGLL4, VIL1, VILL, VIM, VIPAS39, VIRMA, VMA21, VMA22, VMP1, VNN2, VPS13A, VPS13C, VPS13D, VPS26A, VPS26B,
VPS26C, VPS28, VPS29, VPS33B, VPS35L, VPS37A, VPS37C, VPS37D, VPS39, VPS45, VPS4B, VPS50, VPS51, VPS72, VPS9D1, VRK1, VRK2, VRK3, VSIG10, VSNL1, VTA1, VTCN1, VTI1A, VWA1, VWA3B,
VWA7, VWA8, VWC2, VWDE, WAC, WAPL, WARS2, WASF1, WASF2, WASHC4, WASHC5, WASL, WBP1, WBP1L, WBP2, WBP4, WDCP, WDFY1, WDFY2, WDFY4, WDR1, WDR11, WDR12, WDR13, WDR20,
WDR24, WDR25, WDR31, WDR35, WDR36, WDR37, WDR41, WDR43, WDR45, WDR48, WDR5, WDR55, WDR5B, WDR6, WDR64, WDR7, WDR73, WDR76, WDR77, WDR81, WDR82, WDR83, WDR87, WDR89, WDR90,
WDR91, WDR93, WDSUB1, WDTC1, WEE1, WFIKKN1, WHR1, WIPI1, WIPI2, WIZ, WLS, WNK1, WNK2, WNK4, WNT10A, WNT2B, WNT5A, WRAP53, WRNIP1, WSB2, WSCD2, WTAP, WWC1, WWC2, WWOX,
WWP1, XIAP, XKR6, XKR9, XPA, XPNPEP1, XPO1, XPO4, XPO5, XPO6, XPO7, XPOT, XRCC2, XRCC5, XRN1, XRN2, XRRA1, XTBD1, XXYLT1, XYLT2, YAE1, YAF2, YAP1, YARS1, YBX1,
YBX2, YBX3, YEATS2, YEATS4, YES1, YIF1A, YIPF2, YIPF3, YIPF7, YJU2, YJU2B, YKT6, YLPM1, YME1L1, YPEL2, YPEL5, YRDC, YTHDC1, YTHDF2, YTHDF3, YWHAE, YWHAG, YWHAH, YWHAZ, YY1AP1,
ZACN, ZAR1L, ZBBX, ZBED11, ZBED4, ZBED5, ZBED6, ZBED8L, ZBP1, ZBTB1, ZBTB10, ZBTB11, ZBTB12, ZBTB14, ZBTB17, ZBTB18, ZBTB2, ZBTB20, ZBTB24, ZBTB25, ZBTB33, ZBTB35, ZBTB37, ZBTB38, ZBTB4,
ZBTB40, ZBTB41, ZBTB43, ZBTB45, ZBTB5, ZBTB6, ZBTB7A, ZBTB7B, ZBTB7C, ZBTB9, ZC2HC1A, ZC2HC1C, ZC3H10, ZC3H11A, ZC3H11D, ZC3H12A, ZC3H12D, ZC3H14, ZC3H15, ZC3H18, ZC3H4, ZC3H6, ZC3H7A, ZC3H7B, ZC3H8,
ZCCHC10, ZCCHC2, ZCCHC3, ZCCHC4, ZCCHC7, ZCCHC8, ZCCHC9, ZCWPW1, ZCWPW2, ZDHHC1, ZDHHC12, ZDHHC14, ZDHHC17, ZDHHC21, ZDHHC4, ZDHHC5, ZDHHC6, ZDHHC8, ZDHHC9, ZEB1, ZEB2, ZER1, ZFAND1, ZFAND2B, ZFAND4,
ZFAND5, ZFAND6, ZFAT, ZFC3H1, ZFP30, ZFP36, ZFP36L1, ZFP36L2, ZFP64, ZFP90, ZFP91, ZFP91-CNTF, ZFPL1, ZFR, ZFTA, ZFTRAF1, ZFYVE16, ZFYVE26, ZFYVE27, ZFYVE28, ZFYVE9, ZG16B, ZGPAT, ZGRF1, ZHX1,
ZHX1-C8orf76, ZHX2, ZHX3, ZIC3, ZIC4, ZIM2, ZKSCAN2, ZKSCAN4, ZKSCAN5, ZKSCAN8, ZMAT2, ZMAT4, ZMIZ1, ZMPSTE24, ZMYM1, ZMYM5, ZMYND12, ZMYND19, ZMYND8, ZNF10, ZNF100, ZNF101, ZNF106, ZNF12, ZNF121,
ZNF133, ZNF136, ZNF138, ZNF141, ZNF142, ZNF143, ZNF148, ZNF155, ZNF16, ZNF165, ZNF169, ZNF174, ZNF175, ZNF181, ZNF184, ZNF189, ZNF195, ZNF207, ZNF212, ZNF213, ZNF217, ZNF219, ZNF227, ZNF230, ZNF232,
ZNF24, ZNF248, ZNF25, ZNF250, ZNF251, ZNF253, ZNF260, ZNF263, ZNF274, ZNF276, ZNF280C, ZNF280D, ZNF292, ZNF3, ZNF30, ZNF302, ZNF318, ZNF319, ZNF326, ZNF335, ZNF34, ZNF341, ZNF343, ZNF350, ZNF354C,
ZNF362, ZNF365, ZNF367, ZNF37A, ZNF384, ZNF385A, ZNF385B, ZNF385C, ZNF385D, ZNF395, ZNF397, ZNF398, ZNF407, ZNF41, ZNF410, ZNF419, ZNF423, ZNF425, ZNF429, ZNF432, ZNF436, ZNF438, ZNF44, ZNF441, ZNF444,
ZNF446, ZNF460, ZNF461, ZNF471, ZNF473, ZNF48, ZNF484, ZNF487, ZNF491, ZNF496, ZNF497, ZNF503, ZNF510, ZNF517, ZNF518A, ZNF524, ZNF526, ZNF527, ZNF528, ZNF529, ZNF532, ZNF540, ZNF546, ZNF550, ZNF552,
ZNF555, ZNF567, ZNF571, ZNF575, ZNF576, ZNF580, ZNF581, ZNF589, ZNF592, ZNF594, ZNF597, ZNF600, ZNF606, ZNF608, ZNF609, ZNF611, ZNF613, ZNF615, ZNF620, ZNF621, ZNF622, ZNF627, ZNF629, ZNF638, ZNF639,
ZNF646, ZNF649, ZNF652, ZNF653, ZNF654, ZNF66, ZNF664, ZNF667, ZNF670, ZNF670-ZNF695, ZNF671, ZNF672, ZNF675, ZNF679, ZNF680, ZNF681, ZNF687, ZNF688, ZNF689, ZNF69, ZNF692, ZNF696, ZNF697, ZNF699, ZNF70,
ZNF701, ZNF703, ZNF705A, ZNF706, ZNF708, ZNF721, ZNF724, ZNF732, ZNF74, ZNF740, ZNF747, ZNF76, ZNF761, ZNF763, ZNF764, ZNF766, ZNF768, ZNF77, ZNF770, ZNF775, ZNF780B, ZNF784, ZNF785, ZNF787, ZNF789,
ZNF792, ZNF799, ZNF8, ZNF800, ZNF805, ZNF808, ZNF821, ZNF823, ZNF83, ZNF831, ZNF836, ZNF839, ZNF84, ZNF844, ZNF846, ZNF85, ZNF860, ZNF875, ZNF878, ZNF92, ZNF93, ZNF99, ZNFX1, ZNHIT2, ZNHIT3,
ZNHIT6, ZNRD2, ZNRF1, ZNRF2, ZNRF3, ZP3, ZPBP, ZPR1, ZSCAN10, ZSCAN16, ZSCAN23, ZSCAN30, ZSCAN31, ZSCAN32, ZSCAN5A, ZSCAN9, ZSWIM5, ZSWIM6, ZSWIM9, ZUP1, ZWILCH, ZWINT, ZXDC, ZYX, ZZEF1,
ZZZ3
